Set: B cell - Respiratory System
Species: Homo sapiens
Database: Enrichr library HuBMAP ASCTplusB augmented 2022
Set type: marker genes of a cell type
Resource: https://hubmapconsortium.github.io/ccf-asct-reporter/

Genes (104):
- AIF1 (allograft inflammatory factor 1)
- BANK1 (B cell scaffold protein with ankyrin repeats 1)
- BIN2 (bridging integrator 2)
- BLNK (B cell linker)
- BTK (Bruton tyrosine kinase)
- C1QA (complement C1q A chain)
- CAPN8 (calpain 8)
- CCL4 (C-C motif chemokine ligand 4)
- CCR2 (C-C motif chemokine receptor 2)
- CCR5 (C-C motif chemokine receptor 5)
- CD19 (CD19 molecule)
- CD2 (CD2 molecule)
- CD22 (CD22 molecule)
- CD244 (CD244 molecule)
- CD247 (CD247 molecule)
- CD300A (CD300a molecule)
- CD3D (CD3 delta subunit of T-cell receptor complex)
- CD3E (CD3 epsilon subunit of T-cell receptor complex)
- CD48 (CD48 molecule)
- CD5 (CD5 molecule)
- CD52 (CD52 molecule)
- CD53 (CD53 molecule)
- CD69 (CD69 molecule)
- CD79A (CD79a molecule)
- CD79B (CD79b molecule)
- CD86 (CD86 molecule)
- CD8B (CD8 subunit beta)
- CIITA (class II major histocompatibility complex transactivator)
- CLECL1 (C-type lectin like 1)
- CSF1R (colony stimulating factor 1 receptor)
- CSF3R (colony stimulating factor 3 receptor)
- CTLA4 (cytotoxic T-lymphocyte associated protein 4)
- CXCL13 (C-X-C motif chemokine ligand 13)
- CYTIP (cytohesin 1 interacting protein)
- FCGR2B (Fc gamma receptor IIb)
- FCGR2C (Fc gamma receptor IIc (gene/pseudogene))
- FCGR3A (Fc gamma receptor IIIa)
- FGR (FGR proto-oncogene, Src family tyrosine kinase)
- GIMAP4 (GTPase, IMAP family member 4)
- GIMAP5 (GTPase, IMAP family member 5)
- GIMAP6 (GTPase, IMAP family member 6)
- GIMAP7 (GTPase, IMAP family member 7)
- GIMAP8 (GTPase, IMAP family member 8)
- GPR171 (G protein-coupled receptor 171)
- GRAP2 (GRB2 related adaptor protein 2)
- GZMA (granzyme A)
- GZMB (granzyme B)
- GZMH (granzyme H)
- GZMK (granzyme K)
- HLA-DRA (major histocompatibility complex, class II, DR alpha)
- ICOS (inducible T cell costimulator)
- IGHA1 (immunoglobulin heavy constant alpha 1)
- IGHA2 (immunoglobulin heavy constant alpha 2 (A2m marker))
- IGHG1 (immunoglobulin heavy constant gamma 1 (G1m marker))
- IGHG2 (immunoglobulin heavy constant gamma 2 (G2m marker))
- IGHG3 (immunoglobulin heavy constant gamma 3 (G3m marker))
- IGHM (immunoglobulin heavy constant mu)
- IGKC (immunoglobulin kappa constant)
- IGLC1 (immunoglobulin lambda constant 1)
- IGLC2 (immunoglobulin lambda constant 2)
- IGLC3 (immunoglobulin lambda constant 3 (Kern-Oz+ marker))
- IGLL5 (immunoglobulin lambda like polypeptide 5)
- IKZF1 (IKAROS family zinc finger 1)
- IL10RA (interleukin 10 receptor subunit alpha)
- IRF4 (interferon regulatory factor 4)
- IRF8 (interferon regulatory factor 8)
- JAML (junction adhesion molecule like)
- JCHAIN (joining chain of multimeric IgA and IgM)
- KLRB1 (killer cell lectin like receptor B1)
- LCP2 (lymphocyte cytosolic protein 2)
- LY86 (lymphocyte antigen 86)
- LYZ (lysozyme)
- MNDA (myeloid cell nuclear differentiation antigen)
- MS4A1 (membrane spanning 4-domains A1)
- MS4A4A (membrane spanning 4-domains A4A)
- NCF2 (neutrophil cytosolic factor 2)
- P2RY10 (P2Y receptor family member 10)
- PARVG (parvin gamma)
- PLEK (pleckstrin)
- PTGDR (prostaglandin D2 receptor)
- PTPRC (protein tyrosine phosphatase receptor type C)
- RASAL3 (RAS protein activator like 3)
- RGS1 (regulator of G protein signaling 1)
- RNASE6 (ribonuclease A family member 6)
- SAMSN1 (SAM domain, SH3 domain and nuclear localization signals 1)
- SASH3 (SAM and SH3 domain containing 3)
- SH2D1A (SH2 domain containing 1A)
- SIT1 (signaling threshold regulating transmembrane adaptor 1)
- SLA (Src like adaptor)
- SLAMF1 (signaling lymphocytic activation molecule family member 1)
- STAP1 (signal transducing adaptor family member 1)
- TAGAP (T cell activation RhoGTPase activating protein)
- THEMIS (thymocyte selection associated)
- TIGIT (T cell immunoreceptor with Ig and ITIM domains)
- TMEM273 (transmembrane protein 273)
- TNFRSF17 (TNF receptor superfamily member 17)
- TRAC (T cell receptor alpha constant)
- TRAT1 (T cell receptor associated transmembrane adaptor 1)
- TRBC1 (T cell receptor beta constant 1)
- TRGC1 (T cell receptor gamma constant 1)
- TRGC2 (T cell receptor gamma constant 2)
- TYROBP (transmembrane immune signaling adaptor TYROBP)
- ZAP70 (zeta chain of T cell receptor associated protein kinase 70)
- ZNF831 (zinc finger protein 831)
